# GAS2L1

Organism: Homo sapiens
Source: Harmonizome dataset Pathway Commons Protein-Protein Interactions
Set type: interacting protein
Association: protein-protein associations from low-throughput or high-throughput protein-protein interaction data
Measurement: association by data aggregation

growth arrest-specific 2 like 1. This gene encodes a member of the growth arrest-specific 2 protein family. This protein binds components of the cytoskeleton and may be involved in mediating interactions between microtubules and microfilaments. Alternate splicing results in multiple transcript variants. A pseudogene of this gene is found on chromosome 9. [provided by RefSeq, Jul 2013] (NCBI Entrez Gene Database, 10634)

Genes (2):
POT1, SH3KBP1

Link: http://www.ncbi.nlm.nih.gov/gene/10634
